Organism: Mus musculus
Source: Mouse Genome Informatics, Mammalian Phenotype annotations of single-gene genotypes

Genes whose perturbation gives this phenotype (6):
- Bmp4 (bone morphogenetic protein 4): Bmp4<tm2Blh>/Bmp4<+> PMID:10749566
- Pbx1 (pre B cell leukemia homeobox 1): Pbx1<tm1Mlc>/Pbx1<tm1Mlc> PMID:12591246
- Grem1 (gremlin 1, DAN family BMP antagonist): Grem1<tm1Azun>/Grem1<tm1Azun> PMID:15201225; Grem1<ld>/Grem1<ld> PMID:7517224; Grem1<ld-J>/Grem1<ld-J> PMID:7517224
- Ret (ret proto-oncogene): Ret<tm1Cos>/Ret<tm1Cos> PMID:8674430
- Bag6 (BCL2-associated athanogene 6): Bag6<tm1Pmc>/Bag6<tm1Pmc> PMID:16287848
- Bcl2 (B cell leukemia/lymphoma 2): Bcl2<tm1Dlo>/Bcl2<tm1Dlo> PMID:8623928

Further genes annotated to more specific terms (7):
- Ctnnbip1 (catenin beta interacting protein 1)
- Gdnf (glial cell line derived neurotrophic factor)
- Gfra1 (glial cell line derived neurotrophic factor family receptor alpha 1)
- Ilk (integrin linked kinase)
- Itga8 (integrin alpha 8)
- Lrp4 (low density lipoprotein receptor-related protein 4)
- Sall1 (spalt like transcription factor 1)

Phenotype: abnormal ureteric bud elongation
any anomaly in the process in which a ureteric bud grows along its axis
Identifier: MP:0010982
Parent terms: is a abnormal ureteric bud morphology
Child terms with annotated genes: abnormal ureteric bud invasion (9)
